oxidative stress resistance: decreased (menadione)
Candida albicans SC5314, Candida Genome Database phenotype annotations

Parent terms: is a oxidative stress resistance: decreased

Genes whose perturbation gives this phenotype (29):
- ADA2 (chromatin-binding transcription regulator): null, homozygous diploid, classical genetics PMID:19279142
- ADH1 (Adh1p): null, homozygous diploid, classical genetics PMID:24607541
- ALO1 (D-arabinono-1,4-lactone oxidase): null, homozygous diploid, classical genetics PMID:11349062
- CAP1 (DNA-binding transcription factor): null, homozygous diploid, systematic mutation set, strongly sensitive PMID:20041210; null, homozygous diploid, classical genetics PMID:20608985
- CCH1 (Cch1p): null, homozygous diploid, classical genetics PMID:22886468
- CCP1 (cytochrome-c peroxidase): null, homozygous diploid, classical genetics PMID:29031807
- CFL1 (Cfl1p): null, homozygous diploid, classical genetics PMID:24631590
- ECM33 (Ecm33p): null, homozygous diploid, classical genetics PMID:26870022
- ECM7 (Ecm7p): null, homozygous diploid, classical genetics PMID:23769872
- GOA1 (Goa1p): null, homozygous diploid, classical genetics PMID:19717740
- HOG1 (mitogen-activated protein kinase): null, homozygous diploid, classical genetics PMID:15229284; null, homozygous diploid, classical genetics PMID:15817773; null, homozygous diploid, classical genetics PMID:17804815; 1 more
- HSP21 (Hsp21p): null, homozygous diploid, classical genetics PMID:22685587
- MID1 (Mid1p): null, homozygous diploid, classical genetics PMID:22886468
- MRS4 (Fe(2+) transporter): null, homozygous diploid, classical genetics PMID:22846114
- PBS2 (mitogen-activated protein kinase kinase): null, homozygous diploid, classical genetics PMID:15817773
- PDE2 (3',5'-cyclic-nucleotide phosphodiesterase): null, homozygous diploid, classical genetics PMID:17614954
- PHO4 (phosphate-sensing transcription factor): null, homozygous diploid, systematic mutation set PMID:27385340; null, homozygous diploid, systematic mutation set PMID:27458452
- PHO84 (phosphate transporter): null, homozygous diploid, classical genetics PMID:30059535
- SOD1 (superoxide dismutase): null, homozygous diploid, classical genetics PMID:19019164; null, homozygous diploid, classical genetics PMID:12427960
- SOD2 (superoxide dismutase): null, homozygous diploid, classical genetics PMID:19019164; null, homozygous diploid, classical genetics PMID:12898709
- SPT7 (SAGA histone acetyltransferase complex subunit): null, homozygous diploid, classical genetics PMID:35350439
- SSK1 (mitogen-activated protein kinase kinase kinase): null, homozygous diploid, classical genetics PMID:14555484
- SSK2 (mitogen-activated protein kinase kinase kinase): null, homozygous diploid, classical genetics PMID:17804815
- TAF12L: null, homozygous diploid, classical genetics PMID:28275052
- TFP1 (H(+)-transporting V1 sector ATPase subunit A): null, homozygous diploid, classical genetics PMID:25220074
- TTR1 (dithiol glutaredoxin): null, homozygous diploid, classical genetics PMID:18273798
- WOR1 (transcription factor WOR1): overexpression, homozygous diploid, classical genetics PMID:36294593
- WSS1: reduction of function, homozygous diploid, classical genetics PMID:40702097; null, homozygous diploid, classical genetics PMID:40702097
- ZCF29 (Zcf29p): null, homozygous diploid, systematic mutation set, strongly sensitive PMID:20041210
